# mmu-miR-744-5p

Organism: Mus musculus
Source: DIANA-TarBase v9

Targets supported by HITS-CLIP (36):
Lgals3, Mafg, Plagl2, Pik3ap1, Dip2b, Zeb2, Rreb1, Slc9a8, Cdk18, Mcm4, Polk, Prex1, Gm2a, Tet3, Phaf1, Fam98b, Plxna1, Ncoa1, Sos1, Wdr81, Vps39, Dock10, Fam120a, Shisa5, Slc16a6,
Atxn7l1, Ptch1, Rcc2, Kmt2b, Pak2, Man2c1, Rock1, Arap1, Samhd1, Trim8, Syne3

Targets supported by HITS-CLIP, qCLASH, sRNA-Seq (1):
Cic

Targets supported by HITS-CLIP, sRNA-Seq (12):
- Glud1 (glutamate dehydrogenase 1)
- Naca (nascent polypeptide-associated complex alpha polypeptide)
- Plec (plectin)
- Ppp1cb (protein phosphatase 1 catalytic subunit beta)
- Qrich1 (glutamine-rich 1)
- Rab10 (RAB10, member RAS oncogene family)
- Rab11a (RAB11A, member RAS oncogene family)
- Rev3l (REV3 like, DNA directed polymerase zeta catalytic subunit)
- Tmem164 (transmembrane protein 164)
- Uba1 (ubiquitin-like modifier activating enzyme 1)
- Ube2m (ubiquitin-conjugating enzyme E2M)
- Zswim8 (zinc finger SWIM-type containing 8)

Targets supported by qCLASH (49):
- Nub1 (negative regulator of ubiquitin-like proteins 1)
- Nop58 (NOP58 ribonucleoprotein)
- Ube2n (ubiquitin-conjugating enzyme E2N)
- Kmt2d (lysine (K)-specific methyltransferase 2D)
- Tbc1d10b (TBC1 domain family, member 10b)
- Ccdc88a (coiled coil domain containing 88A)
- H1f4 (H1.4 linker histone, cluster member)
- Srsf4 (serine and arginine-rich splicing factor 4)
- Ctsa (cathepsin A)
- Kdm2a (lysine (K)-specific demethylase 2A)
- Eif3f (eukaryotic translation initiation factor 3, subunit F)
- Arl8a (ADP-ribosylation factor-like 8A)
- Mcm6 (minichromosome maintenance complex component 6)
- Chka (choline kinase alpha)
- Taf5 (TATA-box binding protein associated factor 5)
- Mknk2 (MAP kinase-interacting serine/threonine kinase 2)
- Tram2 (translocating chain-associating membrane protein 2)
- Ythdf1 (YTH N6-methyladenosine RNA binding protein 1)
- Rtn4ip1 (reticulon 4 interacting protein 1)
- Cd79a (CD79A antigen (immunoglobulin-associated alpha))
- Polr1f (RNA polymerase I subunit F)
- H1f1 (H1.1 linker histone, cluster member)
- Zeb1 (zinc finger E-box binding homeobox 1)
- Dck (deoxycytidine kinase)
- Txnip (thioredoxin interacting protein)
- Chpf2 (chondroitin polymerizing factor 2)
- Usf2 (upstream transcription factor 2)
- Brd9 (bromodomain containing 9)
- Gigyf1 (GRB10 interacting GYF protein 1)
- Rnf225 (ring finger protein 225)
- Ptpn6 (protein tyrosine phosphatase, non-receptor type 6)
- Rpl18a (ribosomal protein L18A)
- Ago1 (argonaute RISC catalytic subunit 1)
- Sbf1 (SET binding factor 1)
- Tle4 (transducin-like enhancer of split 4)
- Bud23 (BUD23, rRNA methyltransferase and ribosome maturation factor)
- Tmem38b (transmembrane protein 38B)
- Sh3bgrl3 (SH3 domain binding glutamic acid-rich protein-like 3)
- Rtf1 (RTF1, Paf1/RNA polymerase II complex component)
- Eef2 (eukaryotic translation elongation factor 2)
- Rasa1 (RAS p21 protein activator 1)
- Ampd2 (adenosine monophosphate deaminase 2)
- Arhgap23 (Rho GTPase activating protein 23)
- Rsl1d1 (ribosomal L1 domain containing 1)
- Mars1 (methionine-tRNA synthetase 1)
- Grk1 (G protein-coupled receptor kinase 1)
- Rplp0 (ribosomal protein lateral stalk subunit P0)
- Vcpip1 (valosin containing protein (p97)/p47 complex interacting protein 1)
- Rsbn1l (round spermatid basic protein 1-like)
